# sphingolipid catabolic process

Organism: Drosophila melanogaster
Source: Gene Ontology annotations
Aspect: biological process
Evidence codes: IBA biological aspect of ancestor; IMP mutant phenotype; ISS sequence or structural similarity

The chemical reactions and pathways resulting in the breakdown of sphingolipids, any of a class of lipids containing the long-chain amine diol sphingosine or a closely related base (a sphingoid).

Genes annotated directly (2):
- nSMase (neutral sphingomyelinase): involved in, IBA
- Sply (Sphingosine-1-phosphate lyase): involved in, IMP PMID:12702658; IMP PMID:28165339; ISS; IBA

Further genes annotated to more specific terms (10):
Gba1b, CG15533, CG6962, CG33090, Gba1a, CG15534, CG3376, CG7997, CDase, bwa

Identifier: GO:0030149
Synonyms: sphingolipid breakdown; sphingolipid catabolism; sphingolipid degradation
Parent terms: is a sphingolipid metabolic process; is a lipid catabolic process
Child terms with annotated genes: sphingomyelin catabolic process (4); glycosphingolipid catabolic process (4); ceramide catabolic process (5)
